Transcription factor: NR3C1 (nuclear receptor subfamily 3 group C member 1)
Organism: Homo sapiens
Source: TFLink, small-scale evidence

Targets (46):
- BRCA1 (BRCA1 DNA repair associated): chromatin immunoprecipitation assay, inferred by curator [GTRD, ReMap, TRRUST]; PMID 27924024, 29087512, 29126285, 22328717
- STAT1 (signal transducer and activator of transcription 1): chromatin immunoprecipitation assay, inferred by curator [GTRD, ReMap, TRRUST]; PMID 29087512, 29126285, 27924024, 17016446
- PPIG (peptidylprolyl isomerase G): chromatin immunoprecipitation assay, inferred by curator [GTRD, ReMap, TRRUST]; PMID 29087512, 20482443, 29126285, 27924024
- CALD1 (caldesmon 1): chromatin immunoprecipitation assay, inferred by curator [GTRD, ReMap, TRRUST]; PMID 27924024, 29087512, 29126285, 18772142
- NR3C1 (nuclear receptor subfamily 3 group C member 1): chromatin immunoprecipitation assay, electrophoretic mobility shift assay, inferred by curator [GTRD, HTRI, ReMap, TRRUST]; PMID 16263717, 29126285, 22516378, 27924024, 14684580, 29087512 and 1 more
- SLC10A2 (solute carrier family 10 member 2): chromatin immunoprecipitation assay, inferred by curator [GTRD, ReMap, TRRUST]; PMID 29087512, 29126285, 27924024, 14684580
- CCND1 (cyclin D1): chromatin immunoprecipitation assay, inferred by curator [GTRD, ReMap, TRRUST]; PMID 18097517, 29087512, 29126285, 27924024
- PTGS1 (prostaglandin-endoperoxide synthase 1): chromatin immunoprecipitation assay, inferred by curator [GTRD, TRRUST]; PMID 27924024, 29087512, 19570036
- HSD11B2 (hydroxysteroid 11-beta dehydrogenase 2): chromatin immunoprecipitation assay, inferred by curator [GTRD, ReMap, TRRUST]; PMID 29087512, 17551100, 29126285, 27924024
- PLA2G4A (phospholipase A2 group IVA): chromatin immunoprecipitation assay, electrophoretic mobility shift assay, inferred by curator [GTRD, HTRI]; PMID 27924024, 22900683, 17901074
- BAD (BCL2 associated agonist of cell death): chromatin immunoprecipitation assay, inferred by curator [GTRD, ReMap, TRRUST]; PMID 29087512, 29126285, 27924024, 17496926
- TP53 (tumor protein p53): chromatin immunoprecipitation assay, inferred by curator [GTRD, ReMap, TRRUST]; PMID 29087512, 29126285, 27924024, 17016446
- PNRC1 (proline rich nuclear receptor coactivator 1): chromatin immunoprecipitation assay, inferred by curator [GTRD, ReMap, TRRUST]; PMID 27924024, 29087512, 29126285, 10894149
- SCNN1A (sodium channel epithelial 1 subunit alpha): chromatin immunoprecipitation assay, electrophoretic mobility shift assay, inferred by curator [GTRD, HTRI, ReMap, TRRUST]; PMID 29126285, 29087512, 27924024, 10212217, 22900683
- NR1I3 (nuclear receptor subfamily 1 group I member 3): chromatin immunoprecipitation assay, electrophoretic mobility shift assay, inferred by curator [FANTOM4_via_DoRothEA, HTRI]; PMID 12511605, 22900683, 20211142
- RLN1 (relaxin 1): chromatin immunoprecipitation assay, electrophoretic mobility shift assay, inferred by curator [GTRD, HTRI, TRRUST]; PMID 29087512, 22900683, 15149733, 27924024
- MUC4 (mucin 4, cell surface associated): chromatin immunoprecipitation assay, inferred by curator [GTRD, TRRUST]; PMID 29087512, 11418607, 27924024
- S100P (S100 calcium binding protein P): chromatin immunoprecipitation assay, inferred by curator [GTRD, TRRUST]; PMID 21751241, 29087512, 27924024
- UGT1A1 (UDP glucuronosyltransferase family 1 member A1): inferred by curator [TRRUST]; PMID 15557560, 29087512, 18172616
- NR1I2 (nuclear receptor subfamily 1 group I member 2): chromatin immunoprecipitation assay, inferred by curator [GTRD, TRRUST]; PMID 29087512, 27924024, 12815172
- ATF2 (activating transcription factor 2): chromatin immunoprecipitation assay, inferred by curator [GTRD, ReMap, TRRUST]; PMID 29087512, 29126285, 27924024, 17016446
- CDKN1A (cyclin dependent kinase inhibitor 1A): chromatin immunoprecipitation assay, inferred by curator [GTRD, ReMap, TRRUST]; PMID 17989362, 29087512, 29126285, 27924024
- CSF1R (colony stimulating factor 1 receptor): chromatin immunoprecipitation assay, inferred by curator [GTRD, TRRUST]; PMID 29087512, 27924024, 11891846
- BAX (BCL2 associated X, apoptosis regulator): chromatin immunoprecipitation assay, inferred by curator [GTRD, ReMap, TRRUST]; PMID 29087512, 29126285, 27924024, 17496926
- ETS1 (ETS proto-oncogene 1, transcription factor): chromatin immunoprecipitation assay, inferred by curator [GTRD, ReMap, TRRUST]; PMID 29087512, 29126285, 27924024, 17016446
- CCND3 (cyclin D3): chromatin immunoprecipitation assay, inferred by curator [GTRD, ReMap, TRRUST]; PMID 27924024, 29087512, 29126285, 9154817
- NFKB1 (nuclear factor kappa B subunit 1): chromatin immunoprecipitation assay, inferred by curator [GTRD, ReMap, TRRUST]; PMID 29087512, 29126285, 27924024, 17016446
- TAT (tyrosine aminotransferase): chromatin immunoprecipitation assay, inferred by curator [GTRD, TRRUST]; PMID 29087512, 27924024, 12815172
- FASLG (Fas ligand): chromatin immunoprecipitation assay, inferred by curator [GTRD, IntAct_via_DoRothEA]; PMID 16770006, 27924024, 24234451
- CDK4 (cyclin dependent kinase 4): chromatin immunoprecipitation assay, inferred by curator [GTRD, TRRUST]; PMID 27924024, 29087512, 9154817
- SPP1 (secreted phosphoprotein 1): chromatin immunoprecipitation assay, inferred by curator [GTRD, ReMap, TRRUST]; PMID 27924024, 29087512, 29126285, 11126367
- IL12B (interleukin 12B): chromatin immunoprecipitation assay, inferred by curator [GTRD, IntAct_via_DoRothEA, ReMap]; PMID 25202013, 29126285, 27924024, 24234451
- MAOA (monoamine oxidase A): chromatin immunoprecipitation assay, inferred by curator [GTRD, ReMap, TRRUST]; PMID 29087512, 29126285, 27924024, 16728402
- ELK1 (ETS transcription factor ELK1): chromatin immunoprecipitation assay, inferred by curator [GTRD, ReMap, TRRUST]; PMID 29087512, 29126285, 27924024, 17016446
- HRH1 (histamine receptor H1): chromatin immunoprecipitation assay, inferred by curator [GTRD, ReMap, TRRUST]; PMID 27924024, 29087512, 29126285, 24535227
- CYP19A1 (cytochrome P450 family 19 subfamily A member 1): chromatin immunoprecipitation assay, inferred by curator [GTRD, ReMap, TRRUST]; PMID 29087512, 29126285, 27924024, 16740737
- CDK6 (cyclin dependent kinase 6): chromatin immunoprecipitation assay, inferred by curator [GTRD, ReMap, TRRUST]; PMID 27924024, 29087512, 29126285, 9154817
- RLN2 (relaxin 2): electrophoretic mobility shift assay, inferred by curator [HTRI, TRRUST]; PMID 29087512, 15149733, 22900683
- BGLAP (bone gamma-carboxyglutamate protein): chromatin immunoprecipitation assay, electrophoretic mobility shift assay, inferred by curator [GTRD, HTRI, ReMap, TRRUST]; PMID 29126285, 9303434, 27924024, 29087512, 22900683
- ATP1B1 (ATPase Na+/K+ transporting subunit beta 1): chromatin immunoprecipitation assay, electrophoretic mobility shift assay, inferred by curator [GTRD, HTRI, ReMap, TRRUST]; PMID 29126285, 9694812, 27924024, 29087512, 22900683, 11216640
- CYP2A6 (cytochrome P450 family 2 subfamily A member 6): inferred by curator [IntAct_via_DoRothEA]; PMID 17978169, 24234451
- DUSP1 (dual specificity phosphatase 1): chromatin immunoprecipitation assay, electrophoretic mobility shift assay, inferred by curator [GTRD, HTRI, ReMap]; PMID 18682532, 27924024, 29126285, 22900683
- IL10 (interleukin 10): chromatin immunoprecipitation assay, inferred by curator [IntAct_via_DoRothEA, ReMap]; PMID 25202013, 29126285, 24234451
- RPS6KA3 (ribosomal protein S6 kinase A3): chromatin immunoprecipitation assay, inferred by curator [GTRD, TRRUST]; PMID 11705993, 29087512, 27924024
- SRF (serum response factor): chromatin immunoprecipitation assay, inferred by curator [GTRD, ReMap, TRRUST]; PMID 29087512, 29126285, 27924024, 17016446
- JUN (Jun proto-oncogene, AP-1 transcription factor subunit): chromatin immunoprecipitation assay, inferred by curator [FANTOM4_via_DoRothEA, GTRD, ReMap]; PMID 29126285, 9657066, 20211142, 11325517, 12753290, 27924024 and 1 more
